# combined deficiency of vitamin K-dependent clotting factors 2

Organism: Xenopus tropicalis
Source: Alliance of Genome Resources disease annotations
Evidence codes: IEA electronic annotation

A hereditary combined deficiency of vitamin K-dependent clotting factors that has material basis in homozygous or compound heterozygous mutation in the VKORC1 gene on chromosome 16p11.2.

Associated genes (1):
- vkorc1 (vitamin K epoxide reductase complex, subunit 1): implicated via orthology, IEA based on VKORC1 (Hsa)

Identifier: DOID:0112174
Synonyms: combined deficiency of vitamin K-dependent clotting factors, type 2; VKCFD2
Parent terms: is a autosomal recessive disease; is a hereditary combined deficiency of vitamin K-dependent clotting factors; is a Coagulation Protein Disorders
